Organism: Caenorhabditis elegans
Source: Alliance of Genome Resources curated wild-type expression

Genes expressed here (69):
- alx-1 (Apoptosis-linked gene 2-interacting protein X 1): (Nematoda Life Stage, in situ reporter) PMID:16236769
- B0034.1 (Glycine rich superfamily member): (Nematoda Life Stage, in situ reporter) PMID:11997343
- baz-2 (Bromodomain adjacent to zinc finger domain protein 2): (Nematoda Life Stage, in situ reporter); (Nematoda Life Stage, in situ reporter) PMID:10850666
- best-13 (Bestrophin homolog 13): (L4.4 larva Ce, in situ reporter) PMID:26066484; (L4.5 larva Ce, in situ reporter) PMID:26066484; 8 more
- cdf-1 (Cation diffusion facilitator family protein 1;Zinc transporter 1): (Nematoda Life Stage, in situ reporter) PMID:12015965
- cdh-3 (Cadherin-3): (L4.1 larva Ce, in situ reporter) PMID:26066484; (L4.3 larva Ce, in situ reporter) PMID:26066484; 12 more
- ceh-2 (Homeobox protein ceh-2): (L4.1 larva Ce, in situ reporter) PMID:26066484; (adult Ce, in situ reporter) PMID:26066484; 9 more
- cht-3 (Chitinase-like protein C25A8.4): (Nematoda Life Stage, in situ reporter) PMID:11997343
- cog-1 (Homeobox domain-containing protein): (Nematoda Life Stage, in situ reporter) PMID:12482710
- csk-1 (Serine-threonine/tyrosine-protein kinase catalytic domain-containing protein;Tyrosine-protein kinase csk-1): (Nematoda Life Stage, in situ reporter) PMID:12527374
- dab-1 (PID domain-containing protein): (Nematoda Life Stage, in situ reporter) PMID:14630941
- daf-12 (Nuclear hormone receptor HR3;Nuclear hormone receptor family member daf-12): (Nematoda Life Stage, in situ reporter) PMID:10859169
- dpy-31 (Zinc metalloproteinase dpy-31): (Nematoda Life Stage, in situ reporter) PMID:15579684
- dre-1 (F-box domain-containing protein;F-box protein dre-1): (Nematoda Life Stage, in situ reporter) PMID:17336909
- eff-1 (Protein kinase domain-containing protein): (Nematoda Life Stage, in situ reporter) PMID:21989912
- egl-17 (uncharacterized protein): (L4.6 larva Ce, in situ reporter) PMID:26066484; (L4.3 larva Ce, in situ reporter) PMID:26066484; 10 more
- egl-18 (Putative transcription factor egl-18): (Nematoda Life Stage, in situ reporter) PMID:12399309; (Nematoda Life Stage, in situ reporter) PMID:14975731
- eor-1 (C2H2-type domain-containing protein;Zinc finger protein): (Nematoda Life Stage, in situ reporter) PMID:12130541
- eor-2 (EOR-2): (Nematoda Life Stage, in situ reporter) PMID:12130541
- evl-20 (ADP-ribosylation factor-like protein 2): (Nematoda Life Stage, in situ reporter) PMID:12015966
- gpb-1 (Guanine nucleotide-binding protein subunit beta-1;WD_REPEATS_REGION domain-containing protein): (Nematoda Life Stage, immunohistochemistry) PMID:8752216
- grd-12 (Ground-like domain-containing protein): (Nematoda Life Stage, in situ reporter) PMID:17076889
- grl-15 (Ground-like domain-containing protein): (Nematoda Life Stage, in situ reporter) PMID:17076889
- ins-4 (putative insulin-like peptide beta-type 1): (Nematoda Life Stage, in situ reporter) PMID:11274053
- ins-7 (Insulin-like peptide 7;putative insulin-like peptide beta-type 4): (Nematoda Life Stage, in situ reporter) PMID:11274053
- itr-1 (Inositol 1,4,5-trisphosphate receptor itr-1): (Nematoda Life Stage, in situ reporter) PMID:10499793
- let-413 (PDZ domain-containing protein;Protein Scribble homolog let-413): (Nematoda Life Stage, immunohistochemistry) PMID:10878806
- let-60 (Ras protein let-60): (Nematoda Life Stage, in situ reporter) PMID:9533963
- lin-11 (Protein lin-11): (Nematoda Life Stage, in situ reporter) PMID:19104047; (Nematoda Life Stage, in situ reporter) PMID:11546744; 1 more
- lin-12 (lin-12/Notch intracellular domain): (Nematoda Life Stage, in situ reporter) PMID:8647389
- lin-25 (Protein lin-25): (Nematoda Life Stage, immunohistochemistry) PMID:9806929
- lin-36 (Protein lin-36): (Nematoda Life Stage, in situ reporter) PMID:10393123
- lpr-3 (Lipocalin domain-containing protein): (L4.5 larva Ce, expression assay) PMID:32636811
- mab-20 (Semaphorin-2A): (Nematoda Life Stage, in situ reporter) PMID:10648234
- magu-4 (PDZ domain-containing protein): (Nematoda Life Stage, in situ reporter) PMID:7581455
- mig-2 (Ras-related C3 botulinum toxin substrate 1;Signal recognition particle protein): (Nematoda Life Stage, in situ reporter) PMID:9298900
- mrp-1 (ABC-type glutathione-S-conjugate transporter): (Nematoda Life Stage, in situ reporter) PMID:15983401; (Nematoda Life Stage, in situ reporter) PMID:8947035
- mup-4 (Transmembrane matrix receptor MUP-4): (L4.7 larva Ce, in situ reporter) PMID:32975517; (L4.6 larva Ce, in situ reporter) PMID:32975517
- nas-37 (Zinc metalloproteinase nas-37): (Nematoda Life Stage, in situ reporter) PMID:15539494
- nhr-67 (Nuclear hormone receptor family member nhr-67): (Nematoda Life Stage, in situ reporter) PMID:17465684
- nhx-5 (Sodium/hydrogen exchanger): (Nematoda Life Stage, in situ reporter) PMID:12021279
- nid-1 (Nidogen): (Nematoda Life Stage, immunohistochemistry) PMID:11071916
- noah-1 (uncharacterized protein): (L4.5 larva Ce, expression assay) PMID:32636811; (L4.4 larva Ce, expression assay) PMID:32636811
- par-3 (PDZ domain-containing protein;Partitioning defective protein 3): (Nematoda Life Stage, immunohistochemistry) PMID:15151982
- pepm-1 (Aminopeptidase N-like N-terminal domain-containing protein): (Nematoda Life Stage, in situ reporter) PMID:11997343; (Nematoda Life Stage, in situ reporter) PMID:14516686; 2 more
- perm-5 (PERMeable eggshell): (Nematoda Life Stage, in situ reporter) PMID:11997343
- plx-1 (Sema domain-containing protein): (Nematoda Life Stage, in situ reporter) PMID:11959816; (Nematoda Life Stage, in situ reporter) PMID:15716342; 1 more
- pop-1 (Protein pop-1): (Nematoda Life Stage, immunohistochemistry) PMID:9458047
- puf-8 (PUM-HD domain-containing protein): (Nematoda Life Stage, in situ reporter) PMID:16908630
- R12E2.7 (uncharacterized protein): (Nematoda Life Stage, in situ reporter) PMID:11997343
- rcan-1 (Calcipressin-like protein): (Nematoda Life Stage, in situ reporter) PMID:12684004
- rfl-1 (NEDD8-activating enzyme E1 catalytic subunit): (Nematoda Life Stage, in situ reporter) PMID:19528325
- sca-1 (Calcium-transporting ATPase): (Nematoda Life Stage, immunohistochemistry) PMID:11167007
- sel-2 (Putative neurobeachin homolog): (Nematoda Life Stage, in situ reporter) PMID:17215302
- sma-1 (Spectrin beta chain): (Nematoda Life Stage, expression assay) PMID:37396793
- smp-1 (Sema domain-containing protein;Semaphorin-1A): (Nematoda Life Stage, in situ reporter) PMID:15936335
- spc-1 (Spectrin alpha chain): (Nematoda Life Stage, expression assay) PMID:37396793
- sqv-1 (UDP-glucuronate decarboxylase): (Nematoda Life Stage, immunohistochemistry) PMID:12391314
- sqv-4 (UDP-glucose 6-dehydrogenase): (Nematoda Life Stage, immunohistochemistry) PMID:12391315
- sqv-7 (UDP-sugar transporter sqv-7): (Nematoda Life Stage, immunohistochemistry) PMID:12391314
- src-1 (Tyrosine protein-kinase src-1): (Nematoda Life Stage, in situ reporter) PMID:12527374
- sur-2 (Mediator of RNA polymerase II transcription subunit 23): (Nematoda Life Stage, in situ reporter) PMID:7557379
- unc-53 (Adapter protein unc-53;Calponin-homology (CH) domain-containing protein): (Nematoda Life Stage, in situ reporter) PMID:19104047; (Nematoda Life Stage, in situ reporter) PMID:12091307
- unc-70 (Spectrin beta chain): (Nematoda Life Stage, expression assay) PMID:37396793
- unc-73 (CRAL-TRIO domain-containing protein;DH domain-containing protein;Rho guanine nucleotide exchange factor 26;Triple functional domain protein): (Nematoda Life Stage, in situ reporter) PMID:9529254
- vab-10 (Calponin-homology (CH) domain-containing protein;GAR domain-containing protein;Microtubule-actin cross-linking factor 1;Nesprin-1;Spectrin beta chain): (Nematoda Life Stage, expression assay) PMID:37396793
- vab-23 (C4H2-type domain-containing protein): (Nematoda Life Stage, in situ reporter) PMID:21989912
- vang-1 (Vang-like protein): (Nematoda Life Stage, in situ reporter) PMID:18724937
- W05B10.4 (Ras-associating domain-containing protein): (Nematoda Life Stage, in situ reporter) PMID:11997343

Further genes annotated to more specific terms (1):
nhr-57

Structure: vulC
adult vulval toroid cell, C, formed by fusion of precursors of lineage names P5.ppal, P5.ppar, P7.papl and P7.papr.
Identifier: WBbt:0006765
Parent terms: is a vulval cell; is a syncytium
Child terms with annotated genes: P5.ppal nucleus (1)
